Organism: Homo sapiens
Source: Probes & Drugs

Targets (4):
- CTSE (cathepsin E): biochemical pActivity 6.85
- ERVW-4 (endogenous retrovirus group W member 4): biochemical pActivity 8.55
- REN1: biochemical pActivity 8.7
- PGA: biochemical pActivity 6.58

Compound: U-75875
